Transcription factor: HAC1 (transcription factor HAC1) (part 3 of 4)
Species: Saccharomyces cerevisiae
Database: TFLink, small-scale evidence

Targets, continued:
- PRM4: footprinting,full identification by RNA sequencing [Yeastract]; PMID 30016623, 24170807
- DUR3: footprinting,full identification by RNA sequencing [Yeastract]; PMID 30016623, 24170807
- PDR18: footprinting [Yeastract]; PMID 30016623, 24170807
- LYS9: footprinting,full identification by RNA sequencing [Yeastract]; PMID 30016623, 24170807
- ADR1: footprinting,full identification by RNA sequencing [Yeastract]; PMID 25275008, 30016623, 24170807
- GPT2: footprinting,full identification by RNA sequencing [Yeastract]; PMID 30016623, 24170807
- TPO2: footprinting,full identification by RNA sequencing [Yeastract]; PMID 30016623, 24170807
- CMK2: footprinting,full identification by RNA sequencing [Yeastract]; PMID 30016623, 24170807
- ERG7: footprinting,full identification by RNA sequencing [Yeastract]; PMID 30016623, 24170807
- YCL042W: footprinting,full identification by RNA sequencing [Yeastract]; PMID 30016623, 24170807
- FUR1: footprinting [Yeastract]; PMID 30016623, 24170807
- LSC2: array technology/partial DNA sequence identification by hybridization,footprinting,full identification by RNA sequencing [Yeastract]; PMID 25275008, 30016623, 24170807, 16371132
- QDR2: footprinting,full identification by RNA sequencing [Yeastract]; PMID 30016623, 24170807
- PCL5: footprinting,full identification by RNA sequencing [Yeastract]; PMID 30016623, 24170807
- STE14: footprinting,full identification by RNA sequencing [Yeastract]; PMID 30016623, 24170807
- DBP2: footprinting,full identification by RNA sequencing [Yeastract]; PMID 30016623, 24170807
- YMR316C-A (uncharacterized protein): footprinting,full identification by RNA sequencing [Yeastract]; PMID 30016623, 24170807
- SST2: footprinting,full identification by RNA sequencing [Yeastract]; PMID 30016623, 24170807
- DUR12: footprinting [Yeastract]; PMID 30016623, 24170807
- ARG7: footprinting,full identification by RNA sequencing [Yeastract]; PMID 30016623, 24170807
- IME2: footprinting [Yeastract]; PMID 30016623, 24170807
- BNA2: footprinting,full identification by RNA sequencing [Yeastract]; PMID 25275008, 30016623, 24170807
- YLR257W: footprinting [Yeastract]; PMID 30016623, 24170807
- YHR050W-A: footprinting [Yeastract]; PMID 30016623, 24170807
- COS5: inferred by curator [Yeastract]; PMID 12051917, 24170807
- SPO11: footprinting,full identification by RNA sequencing [Yeastract]; PMID 30016623, 24170807
- WSC4: array technology/partial DNA sequence identification by hybridization,footprinting,full identification by RNA sequencing [Yeastract]; PMID 30016623, 24170807, 16371132
- NRG2: footprinting,full identification by RNA sequencing [Yeastract]; PMID 30016623, 24170807
- AXL1: footprinting,full identification by RNA sequencing [Yeastract]; PMID 30016623, 24170807
- YKR104W: footprinting [Yeastract]; PMID 30016623, 24170807
- DCI1: footprinting [Yeastract]; PMID 30016623, 24170807
- FMO1: footprinting,full identification by RNA sequencing,tag visualisation by enzyme assay [Yeastract]; PMID 30016623, 24170807, 10618381
- EUG1: array technology/partial DNA sequence identification by hybridization,electrophoretic mobility shift assay,footprinting,full identification by RNA sequencing,northern blot [Yeastract]; PMID 9545334, 16371132, 25275008, 16880382, 30016623, 9348528 and 2 more
- MPD1: array technology/partial DNA sequence identification by hybridization,footprinting,full identification by RNA sequencing [Yeastract]; PMID 16371132, 25275008, 30016623, 24170807, 24237754
- MET6 (5-methyltetrahydropteroyltriglutamate-homocysteine S-methyltransferase): footprinting,full identification by RNA sequencing [Yeastract]; PMID 30016623, 24170807
- RPR2: array technology/partial DNA sequence identification by hybridization,footprinting [Yeastract]; PMID 30016623, 20385592, 24170807
- ARG1: array technology/partial DNA sequence identification by hybridization,footprinting,full identification by RNA sequencing [Yeastract]; PMID 24170807, 30016623, 16880382
- MET1 (uroporphyrinogen-III C-methyltransferase): footprinting [Yeastract]; PMID 30016623, 24170807
- KNH1 (Knh1p): array technology/partial DNA sequence identification by hybridization,footprinting,full identification by RNA sequencing [Yeastract]; PMID 24170807, 30016623, 16880382
- LYS12: footprinting,full identification by RNA sequencing [Yeastract]; PMID 30016623, 24170807
- GUT1: footprinting,full identification by RNA sequencing [Yeastract]; PMID 30016623, 24170807
- IAT4: footprinting,full identification by RNA sequencing [Yeastract]; PMID 30016623, 24170807
- SUL2: footprinting,full identification by RNA sequencing [Yeastract]; PMID 30016623, 24170807
- RCN1: footprinting,full identification by RNA sequencing [Yeastract]; PMID 30016623, 24170807
- SSU1: footprinting,full identification by RNA sequencing [Yeastract]; PMID 30016623, 24170807
- MCD4: array technology/partial DNA sequence identification by hybridization,chromatin immunoprecipitation array,footprinting,full identification by RNA sequencing [Yeastract]; PMID 16371132, 25275008, 15343339, 16880382, 30016623, 24170807
- MFA1: footprinting,full identification by RNA sequencing [Yeastract]; PMID 30016623, 24170807
- SPF1 (ion-transporting P-type ATPase SPF1): footprinting,full identification by RNA sequencing [Yeastract]; PMID 30016623, 24170807
- ECM8: footprinting [Yeastract]; PMID 30016623, 24170807
- CTA1: footprinting,full identification by RNA sequencing [Yeastract]; PMID 30016623, 24170807
- FUS3: array technology/partial DNA sequence identification by hybridization,footprinting,full identification by RNA sequencing [Yeastract]; PMID 24170807, 30016623, 16880382
- SNF6 (Snf6p): footprinting,full identification by RNA sequencing [Yeastract]; PMID 30016623, 24170807
- BIO3: footprinting [Yeastract]; PMID 30016623, 24170807
- BSC5: footprinting,full identification by RNA sequencing [Yeastract]; PMID 30016623, 24170807
- RRG8: footprinting,full identification by RNA sequencing [Yeastract]; PMID 30016623, 24170807
- VHS3: footprinting,full identification by RNA sequencing [Yeastract]; PMID 30016623, 24170807
- OCA5: footprinting,full identification by RNA sequencing [Yeastract]; PMID 30016623, 24170807
- YHR112C: footprinting,full identification by RNA sequencing [Yeastract]; PMID 30016623, 24170807
- SLT2: footprinting,full identification by RNA sequencing [Yeastract]; PMID 30016623, 24170807
- PYC1: footprinting,full identification by RNA sequencing [Yeastract]; PMID 30016623, 24170807
- SPT16: footprinting,full identification by RNA sequencing [Yeastract]; PMID 30016623, 24170807
- GRC3: footprinting,full identification by RNA sequencing [Yeastract]; PMID 30016623, 24170807
- YML083C: footprinting,full identification by RNA sequencing [Yeastract]; PMID 30016623, 24170807
- SDC25: footprinting,full identification by RNA sequencing [Yeastract]; PMID 30016623, 24170807
- SNO1 (putative pyridoxal 5'-phosphate synthase): footprinting,full identification by RNA sequencing [Yeastract]; PMID 30016623, 24170807
- HTD2: footprinting,full identification by RNA sequencing [Yeastract]; PMID 30016623, 24170807
- DON1: footprinting [Yeastract]; PMID 30016623, 24170807
- YAP1801: footprinting,full identification by RNA sequencing [Yeastract]; PMID 30016623, 24170807
- YDL009C: footprinting [Yeastract]; PMID 30016623, 24170807
- YDL022C-A: footprinting [Yeastract]; PMID 30016623, 24170807
- 854147: footprinting [Yeastract]; PMID 30016623, 24170807
- YSR3: footprinting [Yeastract]; PMID 30016623, 24170807
- CSR2 (Csr2p): footprinting [Yeastract]; PMID 30016623, 24170807
- ANB1: footprinting,full identification by RNA sequencing [Yeastract]; PMID 30016623, 24170807
- PSA1: footprinting,full identification by RNA sequencing [Yeastract]; PMID 30016623, 24170807
- MEI4: footprinting [Yeastract]; PMID 30016623, 24170807
- INM1: footprinting,full identification by RNA sequencing [Yeastract]; PMID 30016623, 24170807
- LYS4: footprinting [Yeastract]; PMID 30016623, 24170807
- HSU1: footprinting [Yeastract]; PMID 30016623, 24170807
- HAC1: array technology/partial DNA sequence identification by hybridization,footprinting,full identification by RNA sequencing,northern blot [Yeastract]; PMID 15009095, 30016623, 20385592, 24170807
- UIP3: footprinting [Yeastract]; PMID 30016623, 24170807
- TY1A-A: footprinting,full identification by RNA sequencing [Yeastract]; PMID 30016623, 24170807
- UIP5: footprinting [Yeastract]; PMID 30016623, 24170807
- YKR041W: footprinting,full identification by RNA sequencing [Yeastract]; PMID 30016623, 24170807
- HOM2: footprinting,full identification by RNA sequencing [Yeastract]; PMID 30016623, 24170807
- EST2: footprinting [Yeastract]; PMID 30016623, 24170807
- TEC1 (Tec1p): footprinting,full identification by RNA sequencing [Yeastract]; PMID 30016623, 24170807
- ASG7: array technology/partial DNA sequence identification by hybridization,footprinting,full identification by RNA sequencing [Yeastract]; PMID 24170807, 30016623, 16880382
- GPP1: footprinting,full identification by RNA sequencing [Yeastract]; PMID 30016623, 24170807
- SPS100: footprinting,full identification by RNA sequencing [Yeastract]; PMID 30016623, 24170807
- SPG1: footprinting [Yeastract]; PMID 30016623, 24170807
- MPC3: array technology/partial DNA sequence identification by hybridization,footprinting [Yeastract]; PMID 24170807, 30016623, 16880382
- YMR084W: footprinting [Yeastract]; PMID 30016623, 24170807
- YIR021W-A (uncharacterized protein): footprinting,full identification by RNA sequencing [Yeastract]; PMID 30016623, 24170807
- RCK1: footprinting,full identification by RNA sequencing [Yeastract]; PMID 30016623, 24170807
- RPL42B: footprinting,full identification by RNA sequencing [Yeastract]; PMID 30016623, 24170807
- TRM5: footprinting,full identification by RNA sequencing [Yeastract]; PMID 30016623, 24170807
- YMR315W-A (uncharacterized protein): footprinting,full identification by RNA sequencing [Yeastract]; PMID 30016623, 24170807
- SRL3: footprinting,full identification by RNA sequencing [Yeastract]; PMID 30016623, 24170807
- AGP1: footprinting,full identification by RNA sequencing [Yeastract]; PMID 30016623, 24170807
- DPM1: footprinting,full identification by RNA sequencing [Yeastract]; PMID 30016623, 24170807
- ADH4: footprinting [Yeastract]; PMID 30016623, 24170807
- TPO4: array technology/partial DNA sequence identification by hybridization,footprinting,full identification by RNA sequencing [Yeastract]; PMID 24170807, 30016623, 16880382
- YEL073C (uncharacterized protein): footprinting,full identification by RNA sequencing [Yeastract]; PMID 30016623, 24170807
- ISC10: footprinting [Yeastract]; PMID 30016623, 24170807
- AMA1: footprinting [Yeastract]; PMID 30016623, 24170807
- YPR027C: footprinting [Yeastract]; PMID 30016623, 24170807
- DFP4: footprinting,full identification by RNA sequencing [Yeastract]; PMID 30016623, 24170807
- YJL043W: footprinting,full identification by RNA sequencing [Yeastract]; PMID 30016623, 24170807
- YJR115W: footprinting,full identification by RNA sequencing [Yeastract]; PMID 30016623, 24170807
- COS8: footprinting,full identification by RNA sequencing [Yeastract]; PMID 30016623, 24170807
- ICT1: footprinting,full identification by RNA sequencing [Yeastract]; PMID 30016623, 24170807
- PRM10: footprinting,full identification by RNA sequencing [Yeastract]; PMID 30016623, 24170807
- GTT3: footprinting,full identification by RNA sequencing [Yeastract]; PMID 30016623, 24170807
- YJL077W-A: footprinting,full identification by RNA sequencing [Yeastract]; PMID 30016623, 24170807
- RGI2: array technology/partial DNA sequence identification by hybridization,footprinting [Yeastract]; PMID 24170807, 30016623, 16880382
- MOH1: footprinting [Yeastract]; PMID 30016623, 24170807
- STE18: footprinting,full identification by RNA sequencing [Yeastract]; PMID 30016623, 24170807
- PHO8: footprinting,full identification by RNA sequencing [Yeastract]; PMID 30016623, 24170807
- PRM2: footprinting,full identification by RNA sequencing [Yeastract]; PMID 30016623, 24170807
- PNC1: footprinting,full identification by RNA sequencing [Yeastract]; PMID 30016623, 24170807
- NAT4: footprinting,full identification by RNA sequencing [Yeastract]; PMID 30016623, 24170807
- KDX1: footprinting [Yeastract]; PMID 30016623, 24170807
- NBL1: footprinting,full identification by RNA sequencing [Yeastract]; PMID 30016623, 24170807
- SPR28: footprinting [Yeastract]; PMID 30016623, 24170807
- ECI1 (dodecenoyl-CoA isomerase): footprinting [Yeastract]; PMID 30016623, 24170807
- OST2: array technology/partial DNA sequence identification by hybridization,footprinting,full identification by RNA sequencing [Yeastract]; PMID 30016623, 24170807, 16371132
- LYS21: footprinting,full identification by RNA sequencing [Yeastract]; PMID 30016623, 24170807
- PLS1: footprinting [Yeastract]; PMID 30016623, 24170807
- BDH2: footprinting,full identification by RNA sequencing [Yeastract]; PMID 30016623, 24170807
- MOT2: footprinting,full identification by RNA sequencing [Yeastract]; PMID 30016623, 24170807
- YET3: footprinting,full identification by RNA sequencing [Yeastract]; PMID 30016623, 24170807
- GGA1: footprinting [Yeastract]; PMID 30016623, 24170807
- SCM4: footprinting,full identification by RNA sequencing [Yeastract]; PMID 30016623, 24170807
- BIG1: footprinting,full identification by RNA sequencing [Yeastract]; PMID 30016623, 24170807
- SCJ1: array technology/partial DNA sequence identification by hybridization,footprinting,full identification by RNA sequencing,northern blot [Yeastract]; PMID 16371132, 16880382, 9348528, 30016623, 24170807, 24237754
- TSA2: array technology/partial DNA sequence identification by hybridization,footprinting,full identification by RNA sequencing [Yeastract]; PMID 30016623, 24170807, 16371132
- YOL107W: footprinting [Yeastract]; PMID 30016623, 24170807
- STL1: footprinting,full identification by RNA sequencing [Yeastract]; PMID 30016623, 24170807
- DCS2: footprinting [Yeastract]; PMID 30016623, 24170807
- TDA4: footprinting,full identification by RNA sequencing [Yeastract]; PMID 30016623, 24170807
- PDR10: footprinting,full identification by RNA sequencing [Yeastract]; PMID 30016623, 24170807
- MET2: footprinting,full identification by RNA sequencing [Yeastract]; PMID 30016623, 24170807
- SYM1: footprinting [Yeastract]; PMID 30016623, 24170807
- SDT1: footprinting,full identification by RNA sequencing [Yeastract]; PMID 30016623, 24170807
- LPP1: array technology/partial DNA sequence identification by hybridization,footprinting,full identification by RNA sequencing [Yeastract]; PMID 30016623, 24170807, 16371132
- PIR3: footprinting [Yeastract]; PMID 30016623, 24170807
- RRT5: footprinting [Yeastract]; PMID 30016623, 24170807
- AGP3 (amino acid permease AGP3): footprinting [Yeastract]; PMID 30016623, 24170807
- ENO1: footprinting,full identification by RNA sequencing [Yeastract]; PMID 30016623, 24170807
- REC114: footprinting [Yeastract]; PMID 30016623, 24170807
- AAC1: footprinting [Yeastract]; PMID 30016623, 24170807
- CHS7: footprinting,full identification by RNA sequencing [Yeastract]; PMID 30016623, 24170807
- FMP16: footprinting,full identification by RNA sequencing [Yeastract]; PMID 25275008, 30016623, 24170807
- ISF1: footprinting,full identification by RNA sequencing [Yeastract]; PMID 30016623, 24170807
- UGA4: footprinting [Yeastract]; PMID 30016623, 24170807
- HXT14: array technology/partial DNA sequence identification by hybridization,footprinting,full identification by RNA sequencing [Yeastract]; PMID 24170807, 30016623, 16880382
- REC8: footprinting,full identification by RNA sequencing [Yeastract]; PMID 25275008, 30016623, 24170807
- HO: array technology/partial DNA sequence identification by hybridization,footprinting [Yeastract]; PMID 24170807, 30016623, 16880382
- GPA1: array technology/partial DNA sequence identification by hybridization,footprinting,full identification by RNA sequencing [Yeastract]; PMID 24170807, 30016623, 16880382
- EPT1: footprinting,full identification by RNA sequencing [Yeastract]; PMID 30016623, 24170807
- VMA10: footprinting,full identification by RNA sequencing [Yeastract]; PMID 30016623, 24170807
- HXT12: footprinting [Yeastract]; PMID 30016623, 24170807
- DFR1: array technology/partial DNA sequence identification by hybridization,footprinting,full identification by RNA sequencing [Yeastract]; PMID 30016623, 24170807, 16371132
- SPO13: full identification by RNA sequencing,northern blot [Yeastract]; PMID 15141165, 30016623, 24170807
- GIC1: footprinting,full identification by RNA sequencing [Yeastract]; PMID 30016623, 24170807
- SDL1: footprinting [Yeastract]; PMID 30016623, 24170807
- ATG23: footprinting [Yeastract]; PMID 30016623, 24170807
- RTC3: footprinting,full identification by RNA sequencing [Yeastract]; PMID 30016623, 24170807
- HEM13: footprinting,full identification by RNA sequencing [Yeastract]; PMID 30016623, 24170807
- MUP3: footprinting,full identification by RNA sequencing [Yeastract]; PMID 30016623, 24170807
- ROG1: footprinting,full identification by RNA sequencing [Yeastract]; PMID 30016623, 24170807
- YHR213W: footprinting,full identification by RNA sequencing [Yeastract]; PMID 30016623, 24170807
- OPT2: footprinting,full identification by RNA sequencing [Yeastract]; PMID 30016623, 24170807
- FET4: array technology/partial DNA sequence identification by hybridization,footprinting,full identification by RNA sequencing [Yeastract]; PMID 24170807, 30016623, 16880382
- RRM3: footprinting,full identification by RNA sequencing [Yeastract]; PMID 30016623, 24170807
- CMK1: footprinting [Yeastract]; PMID 30016623, 24170807
- YLR152C: array technology/partial DNA sequence identification by hybridization,footprinting [Yeastract]; PMID 24170807, 30016623, 16880382
- SPO20: footprinting [Yeastract]; PMID 30016623, 24170807
- YJR149W: footprinting [Yeastract]; PMID 30016623, 24170807
- YNL195C: footprinting [Yeastract]; PMID 30016623, 24170807
- YER079W: footprinting,full identification by RNA sequencing [Yeastract]; PMID 30016623, 24170807
- AAC3: footprinting [Yeastract]; PMID 30016623, 24170807
- YLR125W: footprinting [Yeastract]; PMID 30016623, 24170807
- SUL1: footprinting,full identification by RNA sequencing [Yeastract]; PMID 30016623, 24170807
- EMP24: footprinting,full identification by RNA sequencing [Yeastract]; PMID 30016623, 24170807
- YAL065C: footprinting,full identification by RNA sequencing [Yeastract]; PMID 30016623, 24170807
- HXT6: array technology/partial DNA sequence identification by hybridization,footprinting [Yeastract]; PMID 24170807, 30016623, 16880382
- POF1: footprinting,full identification by RNA sequencing [Yeastract]; PMID 30016623, 24170807
- MGA1: footprinting,full identification by RNA sequencing [Yeastract]; PMID 30016623, 24170807
- ARO5: array technology/partial DNA sequence identification by hybridization,footprinting,full identification by RNA sequencing [Yeastract]; PMID 30016623, 24170807, 16371132
- SRD1: footprinting [Yeastract]; PMID 30016623, 24170807
- CRP1: footprinting,full identification by RNA sequencing [Yeastract]; PMID 30016623, 24170807
- TDH1: array technology/partial DNA sequence identification by hybridization,footprinting,full identification by RNA sequencing [Yeastract]; PMID 24170807, 30016623, 16880382
- YGL188C-A: footprinting [Yeastract]; PMID 30016623, 24170807
- DAP2: footprinting,full identification by RNA sequencing [Yeastract]; PMID 30016623, 24170807
- YLR297W (uncharacterized protein): footprinting,full identification by RNA sequencing [Yeastract]; PMID 30016623, 24170807
- ICS2 (Ics2p): footprinting,full identification by RNA sequencing [Yeastract]; PMID 30016623, 24170807
- SDS24: footprinting,full identification by RNA sequencing [Yeastract]; PMID 30016623, 24170807
- RRT12: footprinting,full identification by RNA sequencing [Yeastract]; PMID 30016623, 24170807
- LNP1: footprinting [Yeastract]; PMID 30016623, 24170807
- IKS1: footprinting,full identification by RNA sequencing [Yeastract]; PMID 30016623, 24170807
- ODC2: footprinting,full identification by RNA sequencing [Yeastract]; PMID 30016623, 24170807
- RTT107: footprinting,full identification by RNA sequencing [Yeastract]; PMID 30016623, 24170807
- PAN5: footprinting,full identification by RNA sequencing [Yeastract]; PMID 30016623, 24170807
- YLL066W-B (uncharacterized protein): footprinting [Yeastract]; PMID 30016623, 24170807
- ARL3: footprinting,full identification by RNA sequencing [Yeastract]; PMID 30016623, 24170807
- DIA1: footprinting,full identification by RNA sequencing [Yeastract]; PMID 30016623, 24170807
- YCL048W-A: footprinting,full identification by RNA sequencing [Yeastract]; PMID 30016623, 24170807
- LEU5: footprinting,full identification by RNA sequencing [Yeastract]; PMID 30016623, 24170807
- YBL029C-A: footprinting,full identification by RNA sequencing [Yeastract]; PMID 30016623, 24170807
- IGO2: footprinting,full identification by RNA sequencing [Yeastract]; PMID 30016623, 24170807
- ALD5: footprinting,full identification by RNA sequencing [Yeastract]; PMID 30016623, 24170807
- RIM21: footprinting,full identification by RNA sequencing [Yeastract]; PMID 30016623, 24170807
- VMA22: footprinting,full identification by RNA sequencing [Yeastract]; PMID 30016623, 24170807
- FIG2: footprinting [Yeastract]; PMID 30016623, 24170807
